microRNA set: GO0001786 phosphatidylserine binding
Species: Rattus norvegicus
Database: miEAA, miRWalk GO mature

microRNAs (3):
rno-miR-125a-5p, rno-miR-455-5p, rno-miR-125a-3p
